GO term: response to purine-containing compound
Species: Rattus norvegicus
Database: Gene Ontology annotations
Description: Any process that results in a change in state or activity of a cell or an organism (in terms of movement, secretion, enzyme production, gene expression, etc.) as a result of a purine-containing compound stimulus.
Identifier: GO:0014074
Parent terms: is a response to nitrogen compound
Child terms with annotated genes: response to caffeine (33); response to ATP (43); response to cAMP (167); response to cGMP (11); cellular response to purine-containing compound (16); response to cordycepin (1); response to puromycin (1)
Aspect: biological process
Evidence codes: IDA direct assay; IEA electronic annotation; IEP expression pattern; IMP mutant phenotype; ISO sequence orthology

Genes annotated directly (8):
- Aacs (acetoacetyl-CoA synthetase): involved in, IEP PMID:6501306
- Ada (adenosine deaminase): involved in, ISO
- Adss2 (adenylosuccinate synthase 2): involved in, IEP PMID:7387692
- Ccne1 (cyclin E1): involved in, IEP PMID:16759516
- Hif1a (hypoxia inducible factor 1 subunit alpha): involved in, IEP PMID:18248612
- Hmgcs1 (3-hydroxy-3-methylglutaryl-CoA synthase 1): involved in, IDA PMID:16260
- Slc6a1 (solute carrier family 6 member 1): involved in, IMP PMID:16730753
- Trpm2 (transient receptor potential cation channel, subfamily M, member 2): involved in, ISO

Genes annotated directly: involved in, IEA; ISO (4):
Adora2a, Atf1, Adora1, Creb1

Further genes annotated to more specific terms (244):
Aanat, Abcc9, Acp2, Adgrf1, Adipoq, Agxt, Ahr, Akap1, Akap6, Akap7, Akap9, Alas1, Aldh3a1, Aldob, Ampd1, Apex1, App, Aqp1, Aqp8, Aqp9, Areg, Asl, Asph, Ass1, Atp5po,
Atp7b, Bckdha, Bckdhb, Bcl2, Bcl2l1, Birc2, Braf, Bsg, C1s, Cacna1s, Cad, Carm1, Casp1, Casq2, Ccl2, Ccnd2, Cdk2, Cdo1, Cftr, Chek1, Cib2, Cited1, Cnga3, Col1a1, Cps1,
Crem, Crhbp, Crtc1, Crtc2, Crtc3, Cyp11a1, Cyp17a1, Cyp1b1, Cyp27b1, Cyp7b1, Dgkq, Dhodh, Dmtn, Dnmt1, Dnmt3b, Dntt, Duox1, Duox2, Dusp1, Eef2k, Egr1, Enpp1, ENSRNOG00000063623, ENSRNOG00000066432, Entpd1,
Ep300, Fbn1, Fbp1, Fdx1, Fkbp1a, Fos, Fosb, Fosl1, Fosl2, Foxm1, Gata1, Gata6, Gnal, Got1, Gpd1, Gstm2, Gstm7, Gucd1, Hcn1, Hcn2, Hcn3, Hcn4, Hdac1, Hdac2, Hmga1,
Hmgcs2, Hnf4a, Hsd3b1, Hsp90b1, Hspa5, Hspd1, Igf1, Igfbp5, Il18, Il1b, Il6, Il6r, Inhbb, Inpp5k, Ins1, Irs1, Itpr1, Itpr2, Itpr3, Jun, Junb, Kcne1, Kcnj11, Kcnj8, Kcnq1,
Kdm1a, Ldha, Lipc, LOC100360522, Mapk1, Mat2a, Mmp19, Mos, Ndufs4, Nme1, Nos3, Nox4, Npr2, Nt5e, Oxt, P2rx1, P2rx2, P2rx3, P2rx4, P2rx5, P2rx6, P2rx7, P2ry1, P2ry12, P2ry2,
P2ry6, Panx1, Pax4, Pck1, Pde2a, Pde3a, Pde4d, Pdxp, Pebp1, Penk, Per1, Pfkfb1, Pik3cg, Pik3r1, Pklr, Pla2g5, Plat, Plcg2, Pnpt1, Pparg, Ppargc1a, Ppargc1b, Ppp1r15a, Prkaa1, Prkaa2,
Prss1, Ptafr, Pten, Ptgs2, Ptk2b, Ptprn, Ptprv, Pygm, Rap1a, Rap1b, Rapgef1, Rapgef2, Rapgef3, Rela, Ren, Rpl13a, Rplp0, Rplp1, Rplp1l1, Rplp2, Ryr1, Ryr2, Sdc1, Sdc2, Selenon,
Sell, Serpina3n, Serpine1, Sftpb, Sftpc, Slc26a3, Slc26a6, Slc5a5, Slc6a3, Slc6a4, Slc8a1, Slc8a3, Sod1, Sparc, Sphk1, Src, Srd5a1, Srebf1, Ssh1, Star, Stat1, Stat4, Stc1, Taf1, Tat,
Tek, Tf, Thbd, Tlr7, Tmem38a, Tmem38b, Top1, Top2b, Tp53, Trpa1, Trpc3, Trpm4, Trpv1, Tyr, Vgf, Wnt10b, Wt1, Xrn1, Zfp36l1
